Organism: Saccharomyces cerevisiae S288C
Source: Saccharomyces Genome Database phenotype annotations

Genes whose perturbation gives this phenotype (22):
- ARP5 (actin-related protein ARP5): null, systematic mutation set PMID:23151179
- FES1 (Hsp70 nucleotide exchange factor FES1): null, systematic mutation set PMID:23151179
- GET2 (GET complex subunit GET2): null, systematic mutation set PMID:23151179
- KCS1 (inositol polyphosphate kinase KCS1): null, systematic mutation set PMID:23151179
- MRPL8 (mitochondrial 54S ribosomal protein bL17m MRPL8): null, systematic mutation set PMID:23151179
- RAI1 (decapping nuclease): null, systematic mutation set PMID:23151179
- RPL19B (60S ribosomal protein eL19 RPL19B): null, systematic mutation set PMID:23151179
- THP1 (Thp1p): null, systematic mutation set PMID:23151179
- TOP1 (DNA topoisomerase 1): null, systematic mutation set PMID:23151179
- VAM10 (Vam10p): null, systematic mutation set PMID:23151179
- VMA1 (H(+)-transporting V1 sector ATPase subunit A): null, systematic mutation set PMID:23151179
- VMA10 (H(+)-transporting V1 sector ATPase subunit G): null, systematic mutation set PMID:23151179
- VMA2 (H(+)-transporting V1 sector ATPase subunit B): null, systematic mutation set PMID:23151179
- VMA3 (H(+)-transporting V0 sector ATPase subunit c): null, systematic mutation set PMID:23151179
- VMA5 (H(+)-transporting V1 sector ATPase subunit C): null, systematic mutation set PMID:23151179
- VMA8 (H(+)-transporting V1 sector ATPase subunit D): null, systematic mutation set PMID:23151179
- VPH2 (Vph2p): null, systematic mutation set PMID:23151179
- VPS34 (phosphatidylinositol 3-kinase VPS34): null, systematic mutation set PMID:23151179
- VPS54 (Vps54p): null, systematic mutation set PMID:23151179
- YCL007C: null, systematic mutation set PMID:23151179
- YGL007C-A (uncharacterized protein): null, systematic mutation set PMID:23151179
- YKL118W: null, systematic mutation set PMID:23151179

Phenotype: chemical compound accumulation: decreased (nickel cation)
Parent terms: is a chemical compound accumulation: decreased
